arthrogryposis multiplex congenita-3
Drosophila melanogaster, Alliance of Genome Resources disease annotations

An arthrogryposis multiplex congenita that is characterized by decreased fetal movements, hypotonia, variable skeletal defects, including clubfoot and scoliosis, and delayed motor milestones with difficulty walking and that has material basis in homozygous or compound heterozygous mutation in the SYNE1 gene on chromosome 6q25.

Identifier: DOID:0080979
Synonyms: AMC3; AMCM; arthrogryposis multiplex congenita 3, myogenic type; arthrogryposis multiplex congenita, myogenic type
Parent terms: is a arthrogryposis multiplex congenita
Evidence codes: IEA electronic annotation

Associated genes (1):
- Msp300 (Muscle-specific protein 300 kDa): implicated via orthology, IEA based on SYNE1 (Hsa)
